GO term: negative regulation of receptor guanylyl cyclase signaling pathway
Species: Mus musculus
Database: Gene Ontology annotations
Description: Any process that decreases the rate, frequency or extent of receptor guanylyl cyclase signaling pathway.
Identifier: GO:0010754
Synonyms: negative regulation of cGMP-mediated signalling
Parent terms: is a negative regulation of signal transduction
Regulates: negatively regulates receptor guanylyl cyclase signaling pathway
Aspect: biological process
Evidence codes: IBA biological aspect of ancestor; IMP mutant phenotype; ISO sequence orthology

Genes annotated directly (6):
- Mtnr1b (melatonin receptor 1B): involved in, ISO
- Nherf4 (NHERF family PDZ scaffold protein 4): involved in, ISO
- Pde10a (phosphodiesterase 10A): involved in, IBA
- Pde11a (phosphodiesterase 11A): involved in, IBA; ISO
- Pde2a (phosphodiesterase 2A, cGMP-stimulated): involved in, IMP PMID:21724846; IBA
- Thbs1 (thrombospondin 1): involved in, ISO
